Organism: Homo sapiens
Source: Enrichr library ARCHS4 TFs Coexp
Set type: genes whose expression correlates most with the named gene across public RNA-seq samples
Resource: http://amp.pharm.mssm.edu/archs4

Genes (299):
B2M, CD80, IRF5, GRAMD1A, AD000671.6, TOM1, SRC, GPSM3, CLEC2D, IL2RG, EHD4, SLC43A2, ZBTB32, PFKFB3, NFKB1, LITAF, MX2, ADORA2A, TNF, SNX20, TNFSF9, CH507-9B2.1, TNFAIP3, DUSP2, SERPINB2,
ARPC4, MMP19, SLC43A3, HCK, TRBC2, SCO2, STXBP2, MAPKAPK2, DTX2, HCLS1, MSC, ELF4, TNIP2, ARID5A, FLVCR2, MTND2P38, EMILIN2, IL21R, GPR68, HLA-A, TAP1, ISG15, HLA-DRB3, PSMB9, CCR5,
ADGRE2, SLC35A4, IL10, NMI, TNIP1, FERMT3, BATF2, IL10RA, HMGB1P17, MED1, OSCAR, JAK3, IRF9, KLRC3, CCL5, CCL4, TIPE2, TRAV27, TRAV20, PSMB10, IGFLR1, DHX58, HLA-K, ISG20, BST2,
SLC15A3, P2RY10, IL2RA, TFEB, KMO, PIM2, ICOS, DPP7, TNIP3, PTPN7, PRKCH, PPP1R18, KCNN4, STAT4, IL1RN, SAMSN1, MAP2K3, CD83, FTL, NIPAL4, TRIM21, CD48, LILRB2, LCP2, TNFRSF4,
TNFRSF9, COXFA4L3, IRF1, GPR132, IKZF3, CD4, GSDMD, SLC2A6, ZC3H12A, IL2RB, RP11-277P12.6, IL4I1, RAC2, NINJ1, EHD1, IL27, RILPL2, PLK3, TYMP, IFI44, IFIH1, DRAM1, PIK3CD, PTPN6, TYROBP,
MAP3K8, AP5Z1, ZBTB17, IER3, SOD2, IL32, LAG3, CEBPB, CRTAM, IL27RA, HLA-DRB1, SOCS1, TRADD, HAPLN3, TIGIT, TRAV38-1, RHBDF2, HLA-E, CD68, PTPRCAP, AMPD3, CCL3L1, SPHK1, GPR137B, LGALS9,
LAT, VAMP8, TRAF1, GADD45B, BIRC3, CYTH4, CD40, FFAR3, DEF6, PILRA, OGFR, CCL3, RFTN1, GRN, ICAM1, GIMAP1-GIMAP5, RUNX3, LSP1, PSMB8, GMIP, LAP3, FCGRT, PARP12, UBALD2, CD3D,
IRF7, PLAUR, ETV3L, NEURL3, PSME2, SBNO2, PTPN1, RHOG, TRAC, OASL, RP4-742C19.12, FCGR2B, DIPK1A, GPR84, HLA-DMA, SH2D2A, TRAV38-2DV8, VAV1, CD70, EBI3, CTD-2192J16.22, PML, RP11-75L1.2, ABCD1, EPOP,
TRBC1, SLAMF7, TICAM1, NFKBIE, HDAC10, CASP4, CYTIP, TRAF3, GIMAP5, RELB, ZNFX1, SIGLEC1, TNFRSF14, PIM3, RNASE1, EMP3, ACOD1, CTSZ, SLAMF1, HLX, FOLR2, CCR7, RASAL3, SYNGR2, APOBEC3G,
CYBC1, IL15RA, TRBV3-1, PLEKHO1, P2RX4, TNFRSF1B, TRBV30, RP11-12A2.1, PARP10, PIK3R5, IFI30, ADPRH, TRDV3, VMO1, SQOR, BCL3, IFI35, DUSP5, EEF1A1P20, CD5, TRIP10, STX11, TRBV5-1, CLCF1, LAPTM5,
LACTB, LILRA3, TRPV2, SOCS3, TNFAIP8, C1QA, LPXN, TRBV5-5, TREX1, SP110, CCL3L3, MOB3A, GBP2, MYO1G, TRBV24-1, STAT5A, LCP1, HLA-B, RNF19B, NFKBIA, MAN2B1, DHX16, TNFRSF18, CSK, OAS2,
CYBA, TRBV9, CHMP4B, CD2, CD53, BCL2A1, CISH, BATF3, TRAV23DV6, SELPLG, CD6, CD274, MCOLN2, RASSF5, TNFAIP2, TSPAN33, LILRB1, TESPA1, METRNL, LILRB4, MGAT1, LILRB5, TNFRSF8, RPS23P9

Set: BATF human tf ARCHS4 coexpression
